GO term: nickel cation binding
Species: Caenorhabditis elegans
Database: Gene Ontology annotations
Description: Binding to a nickel (Ni) cation.
Identifier: GO:0016151
Synonyms: Ni binding; nickel binding
Parent terms: is a transition metal ion binding
Aspect: molecular function
Evidence codes: IEA electronic annotation

Genes annotated directly (1):
- F42F12.4 (Acireductone dioxygenase): enables, IEA
